Organism: Mus musculus
Source: miEAA, miRWalk GO mature

microRNAs (4):
- mmu-miR-297a-5p
- mmu-miR-541-5p
- mmu-miR-30e-5p
- mmu-miR-7b-5p

microRNA set: GO0004112 cyclic nucleotide phosphodiesterase activity
